Moschus berezovskii: curated Gene Ontology annotations
Source: UniProt-GOA
Evidence codes: ISS sequence or structural similarity

cytoplasm (cellular component, GO:0005737)
- SRY (Sex-determining region Y protein): located in, ISS

extracellular region (cellular component, GO:0005576)
- IFNG (Interferon gamma): located in, ISS

nuclear speck (cellular component, GO:0016607)
- SRY: located in, ISS

nucleus (cellular component, GO:0005634)
- SRY: located in, ISS
